microRNA set: BOC
Species: Homo sapiens
Database: miEAA, miRTarBase mature

microRNAs (12):
- hsa-miR-128-3p
- hsa-miR-148a-5p
- hsa-miR-148b-5p
- hsa-miR-21-5p
- hsa-miR-4659a-5p
- hsa-miR-4659b-5p
- hsa-miR-4727-5p
- hsa-miR-4769-3p
- hsa-miR-5001-3p
- hsa-miR-6738-3p
- hsa-miR-6817-5p
- hsa-miR-6874-3p
